Organism: Schizosaccharomyces pombe
Source: Gene Ontology annotations
Aspect: molecular function
Evidence codes: IDA direct assay; IMP mutant phenotype

Genes annotated directly (1):
- zrt1: enables, IMP PMID:18637840; IDA (part of zinc ion import across plasma membrane) PMID:29529046

GO term: high-affinity zinc transmembrane transporter activity
Enables the transfer of zinc ions (Zn2+) from one side of a membrane to the other, probably powered by proton motive force. In high-affinity transport the transporter is able to bind the solute even if it is only present at very low concentrations.
Identifier: GO:0000006
Synonyms: high affinity zinc uptake transmembrane transporter activity
Parent terms: is a zinc ion transmembrane transporter activity
